Organism: Rattus norvegicus
Source: miEAA, GO Annotations indirect mature

microRNAs (1):
rno-miR-1-3p

microRNA set: response to antipsychotic drug (GO:0097332)
